Signature: Ovarian_Hartmann05_14genes
Species: Homo sapiens
Database: GeneSigDB
Description: Table 2 Set of 14 differentially expressed genes that distinguish patients based on TTR Unigene cluster Hs.350229 in Unigene build 171 presents itself as an artifactual fusion of two separate genes  LOC339287 and CASC3  adjacent to each other on the chromosome.
Tissue: Ovarian
Study organism: Human
Platform: Custom cDNA Array
Source paper: PMID 15788660, Table21

Genes (14):
HEXIM1, MSL1, PRKCH, SF3A3, RSL24D1, PRPF31, ZNF200, OSGIN2, BTN3A3, FARP1, SLC49A3, CC2D1A, ID4, PTPRS
